cellular response to arsenite ion
Rattus norvegicus, Gene Ontology annotations

Any process that results in a change in state or activity of a cell (in terms of movement, secretion, enzyme production, gene expression, etc.) as a result of an arsenite ion stimulus.

Identifier: GO:1903843
Parent terms: is a cellular response to arsenic-containing substance; is a cellular response to oxygen-containing compound; is a response to arsenite ion
Aspect: biological process
Evidence codes: IEA electronic annotation; ISO sequence orthology; ISS sequence or structural similarity

Genes annotated directly (3):
- Dhx36 (DEAH-box helicase 36): involved in, IEA; ISO
- Vcp (valosin-containing protein): involved in, ISS; IEA; ISO
- Zfand1 (zinc finger AN1-type containing 1): involved in, IEA; ISO
